fibrinogen complex
Homo sapiens, Harmonizome dataset COMPARTMENTS Text-mining Protein Localization Evidence Scores

A highly soluble, elongated protein complex found in blood plasma and involved in clot formation. It is converted into fibrin monomer by the action of thrombin. In the mouse, fibrinogen is a hexamer, 46 nm long and 9 nm maximal diameter, containing two sets of nonidentical chains (alpha, beta, and gamma) linked together by disulfide bonds. (Gene Ontology, GO_0005577)

Set type: cellular component
Association: protein-cellular component associations from automated text-mining of biomedical literature
Measurement: association by text-mining

Genes (366):
SERPINC1, F2, F3, PLG, CRP, PLAT, VWF, F7, SERPINF2, ALB, ITGA2B, SERPINE1, F5, F8, PROS1, FBL, FN1, HP, HPR, IL6, THBD, SELP, PPBP, ITGB3, FGB,
FBLL1, F12, FGG, SEBOX, F9, FGA, PF4, INS, CPB2, SERPIND1, CP, APOB, MTHFR, TFPI, APOA1, ICAM1, CD79A, TF, C3, FDPS, F2R, FCN2, TTR, F10, HRG,
ASRGL1, KNG1, PLAU, ITGAM, TNF, F13A1, GPX2, SELE, CSN1S1, COG2, LPA, FCN1, FCN3, ACE, LYZ, KLKB1, VCAM1, SERPINA1, GP1BA, COX5A, SAA1, SERPING1, ELANE, CD40LG, FTH1,
FTL, LEP, POU2F3, ADAMTS13, HPX, IL1B, GGT1, TAF1, ALPG, ALPL, ALPP, GOT1, ITGA2, RRBP1, ITIH4, FGL2, APOE, MASP2, GOT2, CST3, SERPINA5, ITGB2, CD63, TNC, AFP,
AMBP, SUMF1, PROC, CCL2, SHBG, FGL1, GC, APOH, SYK, THPO, GP6, MPO, F13B, CXCL8, ANGPTL4, MASP1, C1S, B2M, NAAA, MMP9, AHSG, MB, PTGIR, SAA2, APOA4,
PROCR, SERPINB2, C5AR1, GP9, RETN, TNXB, TNXA, MBL2, LTF, HBA2, THBS1, C4A, MPI, LBP, CTSG, CPA6, ITGAL, FIBCD1, PIK3C2A, IGF1, REN, APOA2, PLA2G1B, GPR176, ITGAV,
ANXA5, CPB1, MMRN1, IL6R, PTH, VEGFA, A2M, PRTN3, SOD2, PTK2, TNFRSF11B, CSN3, HBA1, IL1RN, CD36, PCLAF, PHF12, SRC, CTRL, APCS, RAP1B, CADM1, ZFYVE9, FGF2, RNASE3,
CAT, SPP1, CTSB, ITGB8, SELPLG, GGT2P, TSPO, CXCL1, ANGPTL1, ANGPTL3, IL18, GET4, ANGPTL2, ITGB7, MGAM, ITGB6, AGT, GPX1, CD9, FCGR2A, SELL, PON1, TNR, STAT3, PNMA1,
ANGPTL5, TNFRSF1B, APOC3, CD5L, GCG, CFP, F11, AAAS, LRG1, GSN, MMP2, DLL1, HABP2, AKT1, CFB, TGM4, MEFV, TGFB1, PGF, TNNT2, TBXAS1, PATE1, LPO, ITLN1, CETP,
SERPINB1, PLA2G7, SFTPD, ITGB4, PAPPA, IL1A, POMC, TIE1, GPX5, PRSS21, FGR, CHI3L1, GPX4, P2RY12, BCHE, VEPH1, CYGB, IL11, NOS3, FBN1, PADI4, VASP, NAGS, ABO, CD4,
RBP4, PLCG2, TBXA2R, ZNF324, SPINK9, TRBC2, SLC44A3, ITGA4, ETV3, TLR4, ICAM2, C1R, CBS, TIMP1, ZNF483, SULT2A1, ESAM, LCP2, KLK14, CD34, GPX3, IL10, SERPINA4, CFH, LYN,
NAMPT, PLA2G2A, CLEC3B, HNF1A, SPARCL1, A1BG, ERI2, IGLV5-52, RTL4, ATP1A1, GRHL1, PZP, MFAP4, NID1, PRSS1, LCN2, MMP14, HADHA, TRIM37, TLN1, TG, P4HB, IL4I1, LATS1, CIB1,
NAT9, ENO1, CLU, FBLN1, BMP2K, APP, S100A12, AFM, PPARA, LECT2, LPL, EDN1, RFC2, CTSC, SCARB1, RASGRP2, PLAUR, NONO, NPPB, CD47, GOLPH3, FLG, OR10T2, KLK3, FGF1,
SHC4, OR4F29, PLEK, APOC1, VCL, SCARB2, OSM, ANGPT1, DAB2, ESR1, ANXA2, CDH5, VSIG4, VAV1, KLK1, LDLR, BGLAP, GAS6, CYP4V2, SERPINA10, TSKU, FETUB, BHLHE22, NFIB, MMP26,
PPARG, CFI, GP5, FERMT3, NFIA, SPARC, TNNI3, PRR4, IL2, SERPINB6, CFHR1, SPINK1, ITGB3BP, OR10K1, KRT10, S100A8
